GO term: regulation of intracellular protein transport
Species: Drosophila melanogaster
Database: Gene Ontology annotations
Description: Any process that modulates the frequency, rate or extent of the directed movement of proteins within cells.
Identifier: GO:0033157
Parent terms: is a regulation of intracellular transport; is a regulation of protein transport
Regulates: regulates intracellular protein transport
Child terms with annotated genes: regulation of protein import into nucleus (10); regulation of protein export from nucleus (4); positive regulation of intracellular protein transport (8); negative regulation of intracellular protein transport (6); regulation of axo-dendritic protein transport (1)
Aspect: biological process
Evidence codes: IMP mutant phenotype

Genes annotated directly (3):
- crb (crumbs): involved in, IMP PMID:22105348
- Bdbt (Bride of doubletime): involved in, IMP (has input dco; has input dco) PMID:36994075
- wls (wntless): involved in, IMP PMID:18193032; IMP PMID:18193037

Further genes annotated to more specific terms (18):
- RanBPM (Ran-binding protein M)
- Mgtor (Megator)
- Apc (APC-like)
- S6kII (Ribosomal protein S6 kinase II)
- rdx (roadkill)
- wts (warts)
- Klp64D (Kinesin-like protein at 64D)
- mbo (members only)
- tim (timeless)
- tamo (tamo)
- rempA (reduced mechanoreceptor potential A)
- sgg (shaggy)
- Nup214 (Nucleoporin 214kD)
- p53 (p53)
- Abl (Abl tyrosine kinase)
- Nup154 (Nucleoporin 154kD)
- rho (rhomboid)
- Ttd14 (TRPL translocation defect 14)
